Organism: Sus scrofa
Source: Gene Ontology annotations
Aspect: biological process
Evidence codes: IBA biological aspect of ancestor; IEA electronic annotation

Genes annotated directly (1):
- UBASH3B (ubiquitin associated and SH3 domain containing B): involved in, IBA

Genes annotated directly: involved in, IEA (4):
- PTK2B (protein tyrosine kinase 2 beta)
- KCNK16 (potassium two pore domain channel subfamily K member 16)
- DIAPH1 (diaphanous related formin 1)
- ANK2 (ankyrin 2)

Further genes annotated to more specific terms (25):
- AKAP6 (A-kinase anchoring protein 6)
- APLNR (apelin receptor)
- CAPN3 (calpain 3)
- CASQ1 (calsequestrin 1)
- CASQ2 (calsequestrin 2)
- CD19 (CD19 molecule)
- CEMIP (cell migration inducing hyaluronidase 1)
- CLIC2 (chloride intracellular channel 2)
- CXCL11 (C-X-C motif chemokine ligand 11)
- DRD1 (dopamine receptor D1)
- F2 (coagulation factor II, thrombin)
- F2R (coagulation factor II thrombin receptor)
- F2RL3 (F2R like thrombin or trypsin receptor 3)
- FKBP1A (FKBP prolyl isomerase 1A)
- FKBP1B (FKBP prolyl isomerase 1B)
- GPER1 (G protein-coupled estrogen receptor 1)
- HRC (histidine rich calcium binding protein)
- NPSR1 (neuropeptide S receptor 1)
- PLCG1 (phospholipase C gamma 1)
- RYR2 (ryanodine receptor 2)
- SELENON (selenoprotein N)
- SNCA (synuclein alpha)
- SRI (sorcin)
- TRDN (triadin)
- TRPC1 (transient receptor potential cation channel subfamily C member 1)

GO term: regulation of release of sequestered calcium ion into cytosol
Any process that modulates the frequency, rate or extent of the release into the cytosolic compartment of calcium ions sequestered in the endoplasmic reticulum or mitochondria.
Identifier: GO:0051279
Synonyms: regulation of calcium ion (Ca2+) mobilization; regulation of calcium mobilization; regulation of cytoplasmic release of sequestered calcium ion (Ca2+); regulation of cytoplasmic release of stored calcium ion (Ca2+); regulation of release of stored calcium ion (Ca2+) into cytoplasm; regulation of release of stored calcium ion (Ca2+) into cytosol
Parent terms: is a regulation of calcium ion transmembrane transport
Regulates: regulates release of sequestered calcium ion into cytosol
Child terms with annotated genes: regulation of release of sequestered calcium ion into cytosol by sarcoplasmic reticulum (11); negative regulation of release of sequestered calcium ion into cytosol (1); positive regulation of release of sequestered calcium ion into cytosol (16); regulation of ryanodine-sensitive calcium-release channel activity (1)
